# azole transmembrane transport

Organism: Homo sapiens
Source: Gene Ontology annotations
Aspect: biological process
Evidence codes: IDA direct assay; ISS sequence or structural similarity

The directed movement of azoles, heterocyclic compounds found in many biologically important substances, across a lipid bilayer, across a membrane.

Genes annotated directly (2):
- SLC28A1 (solute carrier family 28 member 1): involved in, IDA (has target start location external side of plasma membrane; has target end location cytoplasmic side of plasma membrane; has input Mizoribine) PMID:22813716
- SLC28A2 (solute carrier family 28 member 2): involved in, ISS (has target start location external side of plasma membrane; has target end location cytoplasmic side of plasma membrane; has input Mizoribine)

Further genes annotated to more specific terms (13):
- SLC25A29 (solute carrier family 25 member 29)
- SLC66A1 (solute carrier family 66 member 1)
- SLC22A2 (solute carrier family 22 member 2)
- SLC22A1 (solute carrier family 22 member 1)
- SLC44A4 (solute carrier family 44 member 4)
- SLC15A4 (solute carrier family 15 member 4)
- SLC25A19 (solute carrier family 25 member 19)
- SLC19A3 (solute carrier family 19 member 3)
- SLC38A3 (solute carrier family 38 member 3)
- SLC38A5 (solute carrier family 38 member 5)
- SLC47A1 (solute carrier family 47 member 1)
- SLC19A2 (solute carrier family 19 member 2)
- SLC7A1 (solute carrier family 7 member 1)

Identifier: GO:0045117
Parent terms: is a transmembrane transport; is a nitrogen compound transport
Child terms with annotated genes: thiamine transmembrane transport (7); L-histidine transmembrane transport (6)
